Waardenburg syndrome type 2D
Homo sapiens, GenCC gene-disease validity submissions

Identifier: MONDO:0012144

Genes (1):
- SNAI2 (snail family transcriptional repressor 2): strong (autosomal recessive, Labcorp Genetics (formerly Invitae)) PMID:12444107 PMID:12955764; moderate (autosomal recessive, PanelApp Australia) PMID:12444107 PMID:12955764
